cerebral cortex radial glia-guided migration
Macaca mulatta, Gene Ontology annotations

The radial migration of neuronal or glial precursor cells along radial glial cells during the development of the cerebral cortex.

Identifier: GO:0021801
Synonyms: cerebral cortex radial glia guided migration; cerebral cortex radial glia-dependent cell migration
Parent terms: is a cerebral cortex radially oriented cell migration; is a telencephalon glial cell migration
Child terms with annotated genes: neuronal-glial interaction involved in cerebral cortex radial glia guided migration (1); cell motility involved in cerebral cortex radial glia guided migration (4); layer formation in cerebral cortex (3); pyramidal neuron migration to cerebral cortex (2)
Aspect: biological process
Evidence codes: IEA electronic annotation; ISS sequence or structural similarity

Genes annotated directly (2):
- ADGRG1 (adhesion G protein-coupled receptor G1): involved in, IEA; ISS
- RTN4 (reticulon 4): involved in, IEA

Further genes annotated to more specific terms (8):
- ADAT2 (adenosine deaminase tRNA specific 2)
- LAMB1 (laminin subunit beta 1)
- SUN1 (Sad1 and UNC84 domain containing 1)
- DAB2IP (DAB2 interacting protein)
- ZMIZ1 (zinc finger MIZ-type containing 1)
- SUN2 (Sad1 and UNC84 domain containing 2)
- RELN (reelin)
- SRGAP2 (SLIT-ROBO Rho GTPase activating protein 2)
